# mobility

Organism: Homo sapiens
Source: Harmonizome dataset GeneRIF Biological Term Annotations
Set type: biological term
Association: gene-biological term associations from literature-supported statements describing functions of genes
Measurement: association by literature curation

Genes (150):
CTNNB1, POLH, MMP9, DMTN, ATF2, HTT, SMAD7, SP1, SUN1, HMGN1, SERPINA4, CDC45, B2M, RB1, FOXP3, SLC6A3, SOX2, NKX2-1, TMPO, NUP153, PIN1, MFN1, TNF, SNRPB, ABCA1,
CDKN1C, CR1, CXADR, THBD, PTPRC, RARA, SHOX, SPTB, ELN, H1-4, MAOA, DPP4, SCN5A, EMD, DLG4, SLC9A3, PAX6, CFTR, TWIST1, SAFB2, FMR1, RETN, S100A5, NR3C1, BMPR2,
RAPSN, HMGN5, BMI1, RUNX1, SNCA, SHH, CALY, HTR3B, MX1, HMGA2, HTR1A, IL6, ACTB, APP, PTGS2, PAX5, CYP3A4, UBTF, LIMK1, AFP, MAPT, LMNA, WAS, EDNRB, H19,
GART, CHMP1A, LRP6, MIRLET7A1, ESR1, NR1I2, PLAUR, YIPF3, HDLC3, TP53, ANKRD1, YIPF4, MIR34A, TCF7L2, NUP98, APOBEC3G, SMC1A, ESR2, SRRM1, EGFR, NOS1, UTF1, NFKB1, ITGA5, ILK,
AGER, HMGA1, CDH2, PTPN11, RAC1, BANF1, MIR218-1, GPI, IL12B, CLEC4G, CD4, CCR5, SRY, LY6K, HMGB1, SUMO3, CPSF6, CAPG, BTG2, MIR520G, PGR, INHBA, LGALS3, ATF3, JUN,
FN1, H2AX, TPM1, CXCL10, TLR4, MIR33A, CDH1, GATA1, SOD1, AR, IKBKB, NHERF2, SERPINB5, STAT3, IGFBP2, ID2, CAV1, SMN1, ITGAL, LMNB1, PDIA2, KAT2A, SOD2, LONP1, SAFB
